Organism: Drosophila melanogaster
Source: FlyEnrichr library GO Biological Process GeneRIF Predicted zscore
Set type: genes predicted for the term from their co-expression with genes already linked to it

Genes (51):
AGO1, Antp, B-H1, brat, Btk, CBP, chif, chm, chn, comm, CtBP, Delta, dpn, E(spl)mgamma-HLH, ed, elav, fz, grh, Gug, gukh, hth, jing, Kdm5, Lrt, mid,
nkd, nmo, noc, Nrg, numb, ogre, Pc, pcs, S, sdk, seq, Set8, shg, siz, sna, SoxN, stau, stx, Su(H), Sxl, Toll-6, trn, Utx, wde, wor,
zld

Set: neuroblast fate specification (GO:0014018)
